AVEL
Caenorhabditis elegans, WormBase anatomy annotations

Ventral cord interneuron, like AVD but outputs restricted to anterior cord.

Identifier: WBbt:0003864
Parent terms: is a lateral ganglion left neuron; is a head neuron; is a AVE; is a embryonic cell

Genes expressed here (50):
- acc-1 (Acetylcholine-gated chloride channel subunit acc-1;Ligand-gated ion channel 50): WBPaper00049020
- ace-2 (Carboxylic ester hydrolase): WBPaper00049020
- acr-2 (Acetylcholine receptor subunit beta-type acr-2): WBPaper00060815
- add-1 (Adducin-related protein 1;Class II aldolase/adducin N-terminal domain-containing protein): WBPaper00040733
- ast-1 (Transcription factor ast-1): WBPaper00027206
- cam-1 (Tyrosine-protein kinase receptor cam-1): WBPaper00003851
- cho-1 (High-affinity choline transporter 1): WBPaper00049020
- crh-1 (CREB homolog crh-1): WBPaper00057205
- dop-3 (Dopamine receptor 3): WBPaper00060815 | enriched, WBPaper00061340
- exc-7 (RRM domain-containing protein): WBPaper00058767
- fax-1 (Nuclear hormone receptor family member fax-1): WBPaper00026828 | enriched, WBPaper00061340
- flp-1 (SQPNFLRF-amide): WBPaper00003193; WBPaper00024197
- frpr-16 (G-protein coupled receptors family 1 profile domain-containing protein): WBPaper00061871
- frpr-4 (G-protein coupled receptors family 1 profile domain-containing protein): WBPaper00048822
- gab-1 (Gamma-aminobutyric acid receptor subunit beta): WBPaper00050266
- glr-1 (Glutamate receptor 1): WBPaper00004567; WBPaper00002308; WBPaper00060815 | enriched, WBPaper00061340
- glr-2 (Glutamate receptor 2): WBPaper00004567; WBPaper00024385; WBPaper00060815 | enriched, WBPaper00061340
- glr-4 (GLutamate Receptor family (AMPA)): WBPaper00060815
- glr-5 (GLutamate Receptor family (AMPA)): WBPaper00004567 | enriched, WBPaper00061340
- got-1.2 (Aspartate aminotransferase, cytoplasmic): WBPaper00054184
- grk-2 (G protein-coupled receptor kinase 2): WBPaper00053144
- grld-1 (RRM domain-containing protein): WBPaper00037743
- ilys-4 (lysozyme): uncertain, WBPaper00049981
- inx-19 (Innexin-19): WBPaper00060815 | enriched, WBPaper00061340
- kel-8 (BACK domain-containing protein;BTB domain-containing protein;Kelch-like protein 8): WBPaper00027017
- lgc-54 (Ligand-Gated ion Channel): WBPaper00061787
- lin-11 (Protein lin-11): WBPaper00004906; WBPaper00060123 | enriched, WBPaper00061340 | uncertain, WBPaper00060815
- lin-41 (Protein lin-41): WBPaper00061922
- magi-1 (Guanylate kinase;Membrane-associated guanylate kinase, WW and PDZ domain-containing protein 2;PDZ domain-containing protein): WBPaper00034656
- msi-1 (RNA-binding protein Musashi homolog 1): WBPaper00045009
- ncam-1 (NCAM (neural cell adhesion molecule) homolog): WBPaper00033047
- ncs-1 (Neuronal calcium sensor 1): WBPaper00050713
- nmr-1 (LITAF domain-containing protein): WBPaper00004567; WBPaper00004836; WBPaper00060815
- nmr-2 (Ionotropic glutamate receptor C-terminal domain-containing protein;PBPe domain-containing protein): WBPaper00004567
- ocr-2 (Ion transport domain-containing protein): WBPaper00060815
- rig-1 (neuRonal IGCAM): WBPaper00033047
- rig-6 (Contactin rig-6): WBPaper00033047
- ser-1 (G-protein coupled receptors family 1 profile domain-containing protein): WBPaper00049556
- srab-24 (G_PROTEIN_RECEP_F1_2 domain-containing protein): WBPaper00053510
- tax-6 (Serine/threonine-protein phosphatase 2B catalytic subunit): WBPaper00005148
- tor-2 (Torsin): WBPaper00025083
- twk-2 (Potassium channel domain-containing protein): WBPaper00064001
- twk-40 (Potassium channel domain-containing protein): WBPaper00064001
- ubr-1 (E3 ubiquitin-protein ligase ubr-1): WBPaper00054184
- unc-17 (Vesicular acetylcholine transporter unc-17): WBPaper00049020 | enriched, WBPaper00061340
- unc-3 (Transcription factor unc-3): WBPaper00049020 | enriched, WBPaper00061340
- unc-42 (Homeobox protein unc-42): WBPaper00003555; WBPaper00049020; WBPaper00060123; 1 more | enriched, WBPaper00061340
- unc-80 (Protein unc-80): WBPaper00064001 | enriched, WBPaper00061340
- wrk-1 (Ig-like domain-containing protein): WBPaper00033047 | enriched, WBPaper00061340
- zag-1 (Zinc finger E-box-binding homeobox protein zag-1): WBPaper00055360; WBPaper00060123

Genes expressed here: WBPaper00060123 | enriched, WBPaper00061340 (4):
ceh-44, ceh-48, ceh-8, zfh-2

Genes expressed here: WBPaper00060123 (12):
ceh-100, ceh-21, ceh-30, ceh-38, ceh-39, ceh-41, ceh-58, ceh-74, ceh-82, ceh-88, ceh-89, nsy-7

Genes expressed here: enriched, WBPaper00061340 (284):
acr-14, acr-9, acy-1, add-2, agr-1, AH9.4, AH9.6, arp-1, arrd-4, atf-2, B0041.11, B0294.1, B0395.3, blos-9, C01G5.25, C03A3.1, C08G9.1, C09F5.3, C09G5.13, C11E4.8, C14A11.2, C17E4.1, C17E4.19, C17E4.20, C17H11.6,
C18E9.8, C23H3.9, C31H1.1, C31H5.5, C35C5.10, C42D4.18, C52A10.3, C54E10.6, cah-1, cah-6, calf-1, cank-26, cat-6, cccp-1, ccdc-149, ccep-135, CD4.1, cdh-4, cdh-9, clec-266, clik-3, cls-3, col-122, cpb-1, cpd-2,
crml-1, cutl-28, cyld-1, dbd-10, dod-17, dop-1, dop-5, dyrb-1, egl-21, egl-44, egl-46, enri-2, etr-1, eva-1, F10G2.4, F11C1.7, F13E9.11, F15E6.6, F15G9.1, F16B3.3, F16F9.1, F21C10.3, F21D9.11, F23C8.13, F26F12.3,
F28C10.1, F28C10.4, F28E10.1, F32D1.3, F32D8.15, F33A8.7, F35A5.8, F35D2.3, F36H1.11, F38B6.6, F39B2.3, F43C9.2, F46B6.2, F46H5.3, F47G4.4, F48E3.6, F53C3.4, F53C3.5, F53F8.6, F53H4.4, F54E4.3, F57B7.2, far-2, fbxa-137, fbxa-64,
fbxb-115, fbxb-37, fbxb-7, fbxc-29, fem-1, flh-2, flp-6, fmi-1, frm-3, ftt-2, gadr-2, gakh-1, glb-10, glb-18, glb-6, gly-12, gnrr-1, gpa-7, gpb-1, gpr-158, gsp-4, H11E01.3, hex-1, hil-7, hinf-1,
his-35, his-37, his-41, his-61, hlh-14, hlh-16, hmit-1.3, hsd-2, hsp-16.48, hst-6, htp-1, ift-43, igcm-4, ins-17, jip-1, jkk-1, jnk-1, K01D12.5, K04C2.3, K05F6.14, K09E4.4, K09F6.13, K12H6.4, kcc-2, kola-3,
kpc-1, lad-2, lap-2, lelo-3, lgc-39, lgc-53, lgc-56, lin-2, lin-24, lntl-1, lron-11, lron-15, lron-7, M01H9.5, M176.5, M57.1, mab-20, mab-21, madf-3, magu-3, marc-4, max-1, mec-12, mfsd-8.2, mkk-4,
mnr-1, mod-1, mtm-5, nca-2, ncs-2, neto-1, nhr-154, nlf-1, nlp-12, nlp-15, nlp-21, nlp-59, nmtn-1, npr-13, nsf-1, nssp-33, nssp-60, nssp-84, oops-1, paf-2, pag-3, pbo-5, prmn-1, ptrg-1, pxf-1,
R02D5.1, R02F2.1, R04E5.7, R07H5.11, R10E11.5, R12B2.8, R13H4.5, rab-19, rev-1, rgs-6, ric-19, rpm-1, rpy-1, sad-1, sax-3, sbt-1, sdz-16, slc-17.1, sol-1, sol-2, sox-3, sphr-1, sprr-3, srsx-30, srx-18,
stg-1, stg-2, sto-2, sto-6, str-81, syd-9, syg-1, T01D3.3, T04F8.9, T05B11.7, T19D7.7, T23B12.6, T23F2.5, T28D9.1, tag-244, tbc-18, tbc-7, tent-5, tmed-13, trpp-9, trt-1, tsp-14, ttr-3, ttr-6, twk-17,
twk-32, twk-37, txt-19, uev-1, ugt-50, unc-53, unc-7, unc-75, unc-76, upp-1, W05E10.5, Y110A2AL.4, Y11D7A.3, Y17G7B.22, Y17G9B.2, Y39A1A.24, Y40C5A.4, Y43F8C.3, Y44E3A.1, Y46D2A.1, Y67D8C.9, Y69H2.17, Y6E2A.10, Y71G12B.18, Y71G12B.31,
Y73F8A.5, ZC443.2, ZC443.3, ZC443.4, zig-8, ZK512.11, ZK54.3, ZK783.7, ZK867.2
